Organism: Saccharomyces cerevisiae
Source: ChIP-Atlas target genes
Method: ChIP-seq peaks within 1 kb of the transcription start site, averaged over public experiments; at most 1,000 genes are listed

Genes ranked by mean peak score (1000):
RAD50, NRD1, RPS24B, GAG1, YLR406C-A, RPL31B, RTA1, RPS0A, RPL1B, RPL1A, PCL10, MRM2, SML1, NTE1, HUG1, CMP2, YOR293C-A, YOR292C, RPS10A, TEM1, RPS1B, RPL17A, RPL43A, RPL37A, PUF2,
YLR162W, YLR161W, YLR159W, YLR156W, RRT15, YTM1, FSF1, RPL16B, RPS11A, RPL16A, RPL11B, MRP13, SPO19, RPL5, COX11, RPL8A, RPL7A, RPN4, VPS73, RPL28, RPL27A, RPL30, RPL24A, ZEO1, SHR5,
UGO1, RPL27B, RPL11A, PRE2, IES6, GLY1, TSR1, SYO1, RPS29B, TAH11, SSC1, MMS2, MF(ALPHA)2, MAD1, TSA1, MET4, LEU4, IMD3, ATG23, RAD4, GCG1, MBF1, BUD7, RPS6B, RPS6A,
DLD3, RPL35B, RPL35A, TRM11, MSI1, HRP1, VMA6, RPL6B, RAD51, PUP3, DMC1, AIM11, CCW12, AHP1, NUP188, CAC2, RPS1A, RPS27A, FES1, RPL40B, MLP1, RPL4A, RPS4B, QCR9, MNL1,
RPS7A, TPI1, RGT1, YIL046W-A, SYG1, MET30, RPS23B, NAT3, MHF1, ADH1, RPL8B, RNP1, AHA1, UTR5, MTC7, HYP2, ANP1, RPS29A, RPS14A, REH1, GCD11, YGR079W, PEX8, PAC10, YDR042C,
RPL12A, TMC1, RIM20, HEM4, CAF20, TAD2, KAR2, YAP1801, SOL3, MPC2, RPL12B, RPL15B, RPN5, NOP14, RPL26A, RPL36B, RPL33B, YNL146W, AMK1, YDR524C-B, SNA2, RBA50, MFA2, AGE1, RPL18A,
SLM4, TDH3, YJL047C-A, UBX6, SRF1, RPL41B, PPH21, YDL129W, STF1, RPP1B, HSC82, YAR1, HSP82, YAP1, ERG6, SIS1, LST8, UBI4, RUB1, ENT4, RPL40A, MLP2, RPL2A, HMO1, ARG82,
RPL14A, SWF1, ARO1, RPS17B, ADA2, YGR117C, RPS23A, RPL9A, YMR242W-A, RPL20A, UBA1, TRP3, YKL068W-A, NUP100, RPS12, TOM40, RAD14, ERG2, ENO2, ENO1, RPL4B, UTP6, RPS18A, HMS2, BAT2,
RPS16A, RPL13B, BBC1, YDR194W-A, REF2, MSS116, RPS11B, FMP23, RPL17B, ATG27, ERG25, RPL24B, RPL3, HIS4, HHT2, HHF2, RPL6A, RPL41A, YHR173C, RPS8A, SRO9, GFD2, RPS8B, AST2, DFR1,
RPS25B, NUP2, YGL235W, MTO1, ADE57, YNL162W-A, RPL42A, ZWF1, FBA1, ZRT2, SER3, SPO24, ERV2, GPM1, YIL134C-A, VHS2, FLX1, YET3, BDF2, LCB5, HSP60, PGC1, HRR25, CKI1, ADK1,
AAR2, SMK1, NHP6A, MAK3, SSB2, MER1, RPL19A, AAC3, GOT1, AAT2, HSP10, URA3, TIM9, SEC31, RPL14B, ASF2, RPL21A, TCP1, CCT6, SEC61, CSR1, RDS3, NVJ2, ASR1, SED1,
RBG1, FUN12, MSC3, CPR6, COA4, YPR137C-A, YNL054W-B, YNL054W-A, YJR028W, YAR010C, POR1, RPL10, RPA14, HOM2, FMP25, ENT5, CPR1, BUD20, RTN1, LYS4, TOS4, EMG1, GIR2, CTH1, PRT1,
PRE10, YRA1, VMA4, MRS2, MIP1, ITR1, YME1, EAF3, PSA1, CYT1, TKL2, TEF2, TEF1, YPP1, SPT4, SNG1, COX18, RFT1, PIM1, HAP3, TOS2, PET54, RPS14B, YMR187C, MRPS17,
GCV2, FAS2, RPS13, AIM7, PMA2, EGD1, GFA1, YKL096C-B, CWP2, TKL1, SOP4, RSF2, SYH1, MSD1, DSK2, BUL1, GCV3, URH1, HPT1, SPE2, GAL11, RPS7B, PGA3, ERG13, SWT1,
RPS28A, GLN4, HNT1, CDC48, HTS1, ARP7, YBL071C-B, KTI11, YET1, MNR2, SVL3, PHO85, YPL199C, SEC39, RPL7B, RPS2, MON1, VID22, STP3, RPS9A, RPL21B, STE23, ECM19, CCW14, YPL247C,
YPL245W, RBD2, YIL092W, RSM25, LYS12, RPL9B, SOD1, ADO1, BDF1, SWC5, CUP1-2, CUP1-1, PGK1, ADP1, RPN6, PMT1, FAA4, COA6, RGM1, RPA34, NOC4, ASN2, ASN1, RPS5, MVD1,
COQ2, EFT2, EFT1, ATO3, PHO84, GTR1, RPT4, GCD1, SKI7, RTS2, BUD21, YDL144C, CCT4, RPL13A, CSM2, NSR1, MRX19, RSE1, LYS20, GSF2, SSA1, ERD2, EFB1, YLR415C, VPS36,
PUN1, VID24, URN1, PIN3, GIS2, VTC3, CTF19, RPS19A, RIM15, HAC1, RPN10, NBL1, AIM46, SCM3, RPO21, YER138W-A, MET17, YHR054C, NIP1, FRE1, CRR1, RPS0B, FRE8, SPT8, ERG3,
HSP150, PDC1, DBF2, RPL37B, PLM2, RLP24, PAM18, VPS74, FRQ1, TRS31, SSB1, ORC2, GTO1, CYS4, RPL33A, EFM3, ODC2, MCT1, LYS1, MSH3, CDC39, YLR030W, RPL15A, RPS30A, UTP25,
ICE2, RPS22A, RPL39, PMP3, DET1, SSL2, CCT2, URA2, SFP1, DUS3, YHR020W, DED81, PUT4, CIN1, HMX1, ENT2, RPS16B, RPS27B, ECM12, YKR041W, UTH1, SCO1, CSG2, CGR1, RPS26B,
HST3, AHC1, SET5, BAT1, YJL043W, MHP1, IRA2, SHM2, SHM1, REX2, LSB6, GSH1, CYS3, MIM1, MDM38, LAG2, YPR158C-C, YPL257W-A, YOL103W-A, YML040W, YLR256W-A, YLR227W-A, YLR157C-A, YJR026W, YGR038C-A,
YGR027W-A, YER137C-A, YDR365W-A, YDR261C-C, UFD4, MRT4, ZPR1, YGR210C, YMR001C-A, MIX17, CDC5, AIM34, RPS15, RPP2A, SLA1, PDR3, LDB7, SIN3, RPB11, SDS23, SAH1, OLE1, HOG1, ERG28, ASK10,
NOP12, YBL028C, RPL19B, YHB1, NPL3, CYM1, NHP2, GLE1, CWC2, PMR1, CUP2, YDL124W, PHM8, ARB1, IXR1, ECM33, SMX3, SEC23, DPM1, TOM70, NCS2, ILV5, ATG33, RPS3, YOL097W-A,
TRR1, RXT3, RPL31A, SIS2, AIM29, TRX3, AHC2, YIL108W, SEC24, RPN3, ALD6, YPL257W-B, YOL103W-B, YML039W, YLR159C-A, YLR157C-C, YLR157C-B, YLR156C-A, YLR154C-H, YJR027W, YER138C, YDR261C-D, RKM3, CDS1, RCO1,
IRC21, OLA1, YPR137C-B, RPS9B, PRE4, NTC20, VHR1, SMT3, SDH7, GNP1, RIB1, HEK2, YPR158W-A, YOR142W-A, YDR098C-A, YBR012W-A, THR1, MAS2, YLR179C, TFS1, SAM3, SAM2, SAM1, ISA1, HSP104,
YMR051C, YML045W-A, YGR161C-C, YER159C-A, YDR316W-A, RIB5, ERO1, MIT1, GCN4, YPT7, PTI1, CHO2, SER1, RPS30B, FYV12, SCS2, AVT6, TMA46, KIC1, BIG1, MIG2, LEU9, RPL42B, RPL36A, RCL1,
CHS7, MCM3, PRE7, FUI1, BGL2, SSO1, YMR050C, YER160C, TFA2, RRI2, MCH4, RPL32, ROX3, KTA1, YCL048W-A, POP3, HCH1, NQM1, YLR264C-A, RPS28B, YOR268C, PAC1, HRK1, YLR287C, CYK3,
VPH2, SBA1, YSY6, YAH1, TOS1, EXO5, YOL038C-A, PRE6, PAD1, UMP1, SWD3, SMY2, HEM12, BAP3, HEM1, COX20, YKT6, MIA40, COP1, YLR257W, YLR035C-A, MRS3, MKK1, RPS25A, NDJ1,
MRS4, COX14, SLX8, RPL23B, YML6, RPS17A, TRM112, FPK1, KAE1, YDR365W-B, CTR1, TDH2, YPR158W-B, YML045W, YDR316W-B, TIM23, ACC1, NIS1, YLR227W-B, APJ1, NSA2, LCP5, SRL1, ENV9, YMR230W-A,
RPS10B, URE2, SUP35, YKR045C, TRP1, SOK1, TAF3, RET3, SEC14, CTF18, PCL8, HLJ1, WSC4, RRP7, OCA5, ILS1, TIM17, STI1, SEC59, BUB3, URA1, RPL23A, YGR038C-B, YDR098C-B, RPS19B,
LOS1, YLR108C, TIM21, RPL26B, YOR142W-B, TOA1, SLK19, NSG2, CUZ1, MGA2, DAL3, HSP42, RAD52, NDC1, ARL1, ARF3, ARF2, ARF1, RRT5, RPL29, QCR6, VMA9, STP22, LDB16, SLC1,
LHP1, GLO4, CUE5, BMH1, BSC5, YNL190W, SDS22, DPH2, ACP1, UPA1, YEF3, PTC5, SNU13, PDA1, TIP1, RPL2B, OPI1, CHS5, UPA2, SEN2, SEC63, OSW1, FRS1, SVF1, MRP1,
YJR029W, YGR027W-B, YBR085C-A, RIA1, TAF9, RPN12, RNA1, RET2, BCH1, SEC17, PIN4, GAS1, GPN3, ARV1, TIF35, BNA7, GCR1, SRP21, DGR2, MTM1, PRE1, MDM20, BRX1, VPS71, YKR005C,
RSC4, MRPL13, MEH1, GID11, STM1, SGT2, SAC1, DOA1, YCK1, SPL2, CYC1, GYP1, SET2, FPS1, ERG20, RCK2, IRC20, TOM71, ISU1, DMA1, COX23, RPL34B, MMF1, GIS3, YHL015W-A,
RPS20, ANB1, PDR1, ERG4, YGL188C-A, RPS26A, COX4, MIR1, BNA2, GCD6, YRM1, LCB4, APA1, DUR3, UPS2, OSH3, NOP10, MRPL38, NOC2, GEP3, YKE4, TIM44, MDM31, EGD2, YLR326W,
SSE1, RPL38, STE20, SHU1, RCM1, HDA1, SUI3, DIP5, STP1, MRPL28, NAN1, MIM2, ICT1, HHO1, ERG27, AIR2, YDR262W, VTC1, ALD5, CLA4, KGD1, SFH5, YJL028W, YJL027C, RNR2,
PRS5, APM4, RPN2, PAR32, DLD1, YPR158C-D, APS1, YPR170W-B, SEC10, RPS31, BSP1, COM2, YPT1, ACT1, ARG4, SEC62, NOG1, YOR192C-B, YLR410W-B, YGR161W-B, YFL002W-A, YDR210W-B, YCL019W, XDJ1, RPS24A,
ALT1, COX5A, COG5, ABM1, YHR007C-A, SOD2, MSS1, MRPS18, MRPL3, MCK1, URA6, PAN3, PRE9, LSB1, STE6, GIP3, CBT1, YGR161C-D, POC4, KES1, CFT2, AVL9, UBC13, YOP1, ARG1,
YER034W, EDC2, RPL43B, ECM3, YME2, CBF5, BSC1, SNC2, PDR10, ESF1, SPC24, ASC1, YAR009C, TYS1, TFG1, MRPL8, LAS21, DLS1, COA3, PFY1, TUB4, TUB3, TUB2, TUB1, BDH2,
BDH1, RPL34A, HMF1, MYO2, FRT1, YBR012W-B, SNQ2, WHI3, YDR210W-A, SHE10, SAP4, SPF1, TAF12, MKC7, CPP2, USE1, TRZ1, MTD1, YDJ1, MTQ1, RPA135, YML053C, SUR7, CCT8, YBL055C

Factor: RAD3 (TFIIH/NER complex ATP-dependent 5'-3' DNA helicase subunit RAD3)
